microRNA set: Nuclear Receptor transcription pathway
Species: Homo sapiens
Database: miEAA, miRPathDB Reactome mature

microRNAs (14):
- hsa-miR-346
- hsa-miR-1263
- hsa-miR-138-5p
- hsa-miR-130b-3p
- hsa-miR-22-3p
- hsa-miR-130a-3p
- hsa-miR-27a-3p
- hsa-miR-34a-3p
- hsa-miR-206
- hsa-miR-18a-5p
- hsa-miR-488-5p
- hsa-miR-7848-3p
- hsa-miR-5590-5p
- hsa-miR-6757-5p
